GOBP_DETECTION_OF_CHEMICAL_STIMULUS
Mus musculus, MSigDB 2026.2.Mm, GO biological process

detection of chemical stimulus

Exact source: GO:0009593

Members (1238):
Plcb2, Or1e21, Casr, Or5b98, Or5m9, Vmn2r4, Tas2r117, Car6, Or5k17, Or2h15, Or5ar1, Or5m9b, Or8w1, Or4k51, Or1o11, P2rx2, Or6b1, Or5l13, Or6c66b, Ssc5d, Or9g8, Or6k4, Or13a21, Or2y1c, Or51h5,
Or4c121, Or8g19, Or5d38, Or4c3, Or5bh3, Or5g25, Or51b4, Or52a24, Extl3, Or51k1, Or5b113, Or52e3, Or9g4, Or1e23, Tas2r139, Or5al1, Tas2r114, Calm2, Or8b43, Or8d1b, Or10d4c, Or5k8, Tas2r120, Or4d11, Trpa1,
Tlr9, Or4d1, Or5k14, Or8g33, Or1af1, Or2y13, Or52p1, Or2l13b, Or8b48, Or10ak12, Or12k5, Or56b1b, Or2t35, Or4a80, Or52a5b, Or10al5, Cngb1, Or13j1, Or5bw2, Or10v5, Or51b6, Or12e7, Or10p1, Or6c213, Or6a2,
Or56b34, Or7e173, Or5p56, Or14a259, Or5ac19, Tas2r113, Or4c108, Or5p59, Or51t4, Or8d1, Or10n1, Or8g50, Or7a41, Or5b3, Or4q3, Or6c2b, Tas2r144, Or2y1g, Or8k40, Or51ai2, Or6c38, Pkd2l1, Or5h18, Or11a4, Or8b9,
Or4c123, Or5h26, Tas2r143, Or6c35, Or10ak16, Or10d4, Gnat2, Or6z1, Or6n1, Or4c100, Or6c74, Or13a28, Or5w12, Or13n4, Or5p6, Or10d5, Or6c75, Or10q1, Or6s1, Or5k1b, Or4f47, Or6b9, Or5b12b, Or5b121, Or2f2,
Or6c69b, Or6c5c, Casp4, Or5aq1, Or4f14, Or5d3, Or13a26, Or8b4, Or5aq6, Or10d1c, Or2p2, Or5k3, Or14c39, Or2i1, Or2a12, Or8g4, Or1j18, Or2j6, Or5a1, Or8b44, Or13a24, Or5b122, Or7c70, Or14j4, Or51v14,
Or1e26, Or10a2, Or4a78, Tas2r118, Or5af2, Or5b116, Or52m2, Or7g26, Tas2r109, Or5t16, Or5j3, Or5ac17, Or8c9, Or4c105, Or4k77, Or6k14, Or7g18, Or52z12, Or5b21, Or9g4b, Or56b2, Or4k41, Or5i1, Or52u1, Or5w13,
Or2t43, Or10a3b, Or2a57, Or10j5, Or52e2, Or1p1, Or8h9, Or10g3b, Cartpt, Or8k22, Or4d2b, Or51v8, Or12e8, Or1ab2, Or8g54, Or9i16, Or51b6b, Or4e1, Or13ae2, Tlr2, Or6c76, Or4e5, Or14a256, Or4c58, Or2d36,
Tas2r108, Or2d3c, Or4a67, Or8k53, Or11l3, Or6c68, Or4b1b, Or4c15b, Or5p58, Or4p22, Or13l2, Gm7609, Or10ak7, Or2q1, Or8b53, Or51a24, Or4a76, Or8g2, Kcnmb1, Or5d41, Or10ag54, Or10w1, Or5bb12, Or14c41, Or4a73,
Or1j1, Or13d1, Or4k48, Or5w10, Or8i2, Or5p68, Or8g37, Or9s14, Or10b1, Or8g27, Or5m3b, Kcnmb3, Or5ac25, Or2h1, Or1r1, Or11h6, Or12e10, Or4k15, Or13c3, Tas2r129, Or1p1c, Or10g3, Or10j3, Or4k52, Or52a33,
Or4x6, Or2m12, Or4x13, Or5w1b, Or51i2, Or5ac20, Or5ac16, Or5a3, Or2r11, Or7e178, Or51e1, Pigr, Or4f58, Or4c125, Or2ak4, Or1e1c, Or2a54, Or8g2b, Or10u3, Or9m2, Or4d5, Or2ak5, Or8j3b, Or10v1, Or9s27,
Or8g28, Or7h8, Or4c103, Or4c12, Or5t18, Or13f5, Reg3g, Or4s2b, Or7d9, Or6c217, Or55b3, Or4c124, Vmn2r1, Or2w3b, Or4d6, Or4p21, Or6c210, Or51ah3, Or5be3, Tas2r122, Or10ab4, Or55b10, Or2y10, Or2c1, Or13a17,
Or10ag53, Or2z2, Or7g22, Or13a20, Or4f59, Or10d3, Or2a14, Or4c114, Vmn2r81, Or10al3, Tas2r103, Or11h4b, Or8j3c, Or7a42, Azgp1, Or14j9, Or51e2, Or4b12, Or2ag18, Or6c204, Calm1, Calml3, Or1f12, Or10c1, Or9a2,
Or5l14, Or6c207, Or2l5, Or5d16, Or5p81, Or4p19, Or1e1f, Or52e5, Or11h7, Or51f23b, Or5v1, Or4c102, Or52ab4, Or14c44, Or4c3d, Or6b3, Or7a35, Or2d3b, Or6c205, Rtp2, Or2bd2, Or6b2b, Or12d15, Or2ag2b, Or2d3,
Or2b7, Or14j5, Or7g25, Or5p79, Or12j5, Or12d17, Or6c219, Or8k23, Or10am5, Or1e16, Or2g1, Or5w16, Or6c201, Or51aa2, Or1e29, Or4g7, Or6x1, Or1j13, Or10aa1, Or6aa1, Or7g16, Or2ag19, Or2w4, Or8d23, Or8g26,
Or2d2b, Or1e22, Or9q1, Or10q3, Or1q1, Or52p2, Or9g19, Or8k33, Or2r2, Or6c1b, Or3a1, Or11i1, Or51a7, Or56a41, Or13a19, Or4c113, Or1e17, Or4c11b, Or1j10, Or8b12c, Or4c109, Or8u10, Or2y1b, Or4c106, Or14c40,
Or4a27, Ffar4, Or9m1b, Or5aq7, Or2b4, Or2n1, Or6c3, Or8k24, Or51f1e, Or52n2, Or1e25, Or4k15c, Tas2r105, Or7e170, Or4c1, Or8b1c, Vmn2r3, Or2ag17, Or12d12, Or52z15, Or5d35, Or6c70, Or2h1b, Or1j14, Or51a8,
Or10j7, Or5af1, Or10al7, Or8b50, Or5b109, Or51l14, Drgx, Kcnk3, Or5d37, Or13a1, Or2y3, Or6c5b, Or5ak23, Or10ab5, Or5w11, Or4a79, Or11g2, Or4n4, Or9k2b, Or4p4, Or6c203, Or10x1, Or6c215, Or5b111, Or6z5,
Or8c18, Or10g6, Or5h23, Or14j2, Or5ac15, Or7e168, Or51af1, Tas2r140, Or5d39, Or52j3, Or5j1, Or2ag1b, Or4a68, Or52b2, Or4a47, Or5p63, Or8d4, Or1f19, Or5b117, Or8b57, Tas2r137, Or4e2, Or9g3, Or5b95, Or5m3,
Or7a36, Or13g1, Or5p60, Or4k36, Or2y6, Or2t47, Or2n1e, Or4f56, Eng, Or51b17, Or2t29, Or6ae1, Tgfb3, Or52e8b, Or51a6, Or6c65, Or2m13, Or10v9, Or10s1, Or52ab2, Or51ac3, Or5p72, Or4f53, Or6c208, Or5b124,
Or1e30, Or2ag12, Or52n4b, Vmn2r2, Or2a20, Or4k42, Or9s23, Or56a5, Or11g1, Or51a5, Or52h9, Tas2r106, Or4a72, Or7a40, Or5t5, Or2l13, Or1b1, Or5m8, Or4b1d, Or5g26, Or5w15, Or14c46, Or2t48, Or5m5, Or11m3,
Or8k28, Or6k6, Or52n3, Or13c25, Or2w2, Or1o4, Or9i2, Or10ag58, Or5p76, Or9r7, Or12e14, Or13c7, Or11j4, Or5p73, Or4c116, Or52b1, Or6c76b, Or56a3, Or4c120, Or8g30, Or5p78, Or2ag15, Or52b4i, Or4z4, Or52n2b,
Or52b4, Or52e18, Or4a77, Or13p3, Or10ad1b, Or2av9, Or4c29, Or1l8, Or5an10, Or10a3n, Or8h6, Or6n2, Or52x1, Or4g17, Or8b12b, Or5k16, Or51q1c, Or8b55, Or2a51, Or5p5, Or10ak8, Or4k38, Or2y1f, Or6c6c, Or11h23,
Or52ae9, Or5c1, Or51g1, Or7g28, Or4f61, Or4b1, Or13p4, Or11q2, Or8g34, Or5p80, Or6c33, Or51a25, Or51i1, Or13a27, Or2b6, Or8g21, Or52m1, Or5k15, Or2aj6, Or5an1b, Tas2r136, Or51f1d, Or9k2, Or2y14, Or1e1,
Or14p1, Or7g32, Or2n1c, Or5w1, Or56a3b, Tas2r135, Or1e31, Or8d2, Or5w19, Or2b11, Lpo, Or1a1b, Or5w17, Or1e35, Or5ak25, Or2y1, Or6c212, Or7a37, Or5an6, Or9a4, Or5p51, Or1l4, Or6c6, Or52n20, Or8b35,
Or5ae1, Or7d11, Or8c15, Or6c2, Or5b97, Tas2r130, Or5au1, Or52z13, Tas2r107, Or8b40, Ryr2, Or7g35, Or1j17, Or7e165, Or5p55, Or5ak22, Tas1r1, Or52h2, Or5m10b, Or5v1b, Or2a25, Or6f1, Or4f4b, Or9s15, Or2aj4,
Or51l4, Or9g20, Or2y1d, Or2ag1, Or8b47, Or8k39, Or4c122, Or5ac21, Or5p4, Or1j16, Or4l15, Or4f6, Or4k37, Or51f23, Or8b52, Or2ag13, Or1m1, Or6b13, Or2y11, Or10ag57, Or8b54, Or12k7, Or8b1, Or4p18, Or5as1,
Or8c16, Or10d1b, Or4f60, Or3a1c, Or5b105, Or6c3b, Or4c12b, Or5p62, Or1j4, Or10j27, Or2w1, Or2v1, Or52i2, Or2a52, Or52s1b, Or12d13, Or10p22, Or6k2, Or8d6, Or52d13, Or4d10c, Or13a25, Or8b36, Or5an1, Or4c52,
Or2n1d, Or12e9, Or56a4, Or13p5, Or7g31, Trem2, Vmn2r120, Or5k1, Or10h1, Pkd1l3, Or7e176, Or52e8, Or2aj5, Or4p8, Or9i14, Or13a18, Or10a4, Or5aq1b, Or7g19, Trpv1, Or10k2, Or5b112, Or2a56, Or10g7, Or2n1b,
Or51q1, Or10d4b, Or8c17, Or8c11, Or6b2, Or5p67, Or1o3, Or51ab3, Or8b101, Or2y15, Or4p23, Or4a69, Or8k41, Or9r3, Or5al5, Or10q1b, Or2j3, Or8a1b, Or8g51, Or6f2, Or5t17, Or5g23, Or4c127, Or6c5, Or7e174,
Or8g17, Or10al6, Vmn2r7, Or10ag2, Or5h17, Or5b24, Vmn2r6, Kcnmb4, Or10ac1, Or4c115, Or52h7, Or4a39, Or10ag56, Or2ag16, Or1o1, Or4c111, Or5d44, Or6y1, Or8k16, Or51r1, Rtp4, Or52d3, Tas2r123, Or1x6, Or8k27,
Or51m1, Or7e166, Or5p52, Or4c10b, Or4a2, Or10u4, Or9s13, Or4a15, Or4f14c, Or11n2, Or8g36, Or5p53, Or8g52, Vmn2r5, Or6b6, Or8s10, Tas2r119, Or8d2b, Nr4a1, Or5t7, Or52k2, Or2g7, Gucy2d, Or2w6, Or6c214,
Or1j20, Or13e8, Or10z1, Or8k20, Or10a5, Or5an11, Or6c202, Vmn2r65, Or52e7, Or1j19, Or1ad6, Or10aa3, Or7a38, Or5m13, Or2at1, Or3a1d, Sval2, Or4c10, Or52e4, Or11g25, Or7r1, Or8h10, Or5e1, Or14j8, Or2ab1,
Or6c69, Or6d15, Or4b13, Or6c8, Or8k1, Or7g30, Or6p1, Or5ak4, Or51f1, Or1j12, Or5h22, Or1aa2, Or52a5, Or2a5, Or4l1, Tlr4, Tas2r125, Or4c15, Or52a20, Or6c1, Or13a22, Or5bs2, Tas2r126, Or5w14, Or2t1,
Or8k3b, Or5ak24, Or14j3, Or5p70, Or1e34, Or5d18, Or5b123, Or2b2, Or6c209, Or10g1, Or5h19, Or9s18, Or11g26, Or8c8, Calm3, Or8k37, Or5g27, Or8b51, Tas2r134, Or1j15, Or5g29, Or5p61, Or10ak9, Or52n4, Or10h1b,
Or1ad8, Or4c119, Or5m13b, Or7g21, Or10d1, Or8k18, Or10x4, Or3a4, Or5d14, Or12j2, Or52n5, Or14c43, Or8g18, Or4k15b, Or6c8b, Or2y16, Or10w3, Or52h1, Or2aa1, Or2b2b, Or9k7, Or7c19, Or6d12, Or4n5, Or4k35,
Or10j2, Or14j7, Or4c104, Or52b3, Or2h2c, Or5m11, Or5b102, Or5b12, Or52s1, Or4a74, Or4f54, Or2t49, Or52e15, Or2w3, Or4c117, Or14c45, Or1d2, Or52ac1, Or7e175, Or4a70, Or2g25, Or4k1, Or52s19, Or1j21, Or4c110,
Or6z3, Or2v2, Or4c112, Or1l4b, Or55b4, Or5ap2, Or2d2, Or2ag20, Or4c11, Or4f57, Or4f14d, Or14j6, Or8u9, Or51p1, Or9e1, Or10p21, Or5w18, Or1e19, Or10a49, Or8c13, Or8s8, Or5p57, Or9i1b, Or4k6, Tas2r102,
Or5p64, Or9m1, Or51k2, Or5w8, Or4k49, Or5ae2, Or8b49, Or5b104, Or52ab7, Or1s2, Or5g9, Vmn2r83, Or5d40, Or8j3, Or51a10, Or4c107, Or2y8, Or4n4b, Or14a257, Or7g33, Or8k30, Or14a260, Or8s16, Asic3, Or5a21,
Or1ad1, Or6d14, Or5d45, Or52r1, Or1o2, Or5al7, Or8b42, Or5al6, Or5bb10, Or8k17, Or2o1, Or51aa5, Or2t6, Or3a1b, Or5o1, Or14a258, Or2ad1, Tas2r110, Or9q2, Or10g9b, Or10al2, Or2at4, Or2t45, Or7g23, Or1x2,
Or7g27, Or7g12, Or4d10, Stim1, Or4k44, Or10ag52, Or5ac24, Itgav, Or51d1, Or7g29, Or2ah1, Or5an9, Or5d20, Or51g2, Or4a81, Or5w22, Or10a3, Or52r1c, Or8k21, Or10a3m, Or4c35, Or2ak6, Or13c7c, Or7e177, Or7d10,
Or51f5, Or8g20, Or5d43, Or9a7, Or52d1, Or8b3b, Or10al4, Slc24a4, Or4k45, Or10j3b, Or8k35, Or5b118, Or51h1, Or52w1, Or52z1, Or8k3, Or6c66, Or14j1, Or6e1, Or8g24, Or2w1b, Kcnmb2, Vmn2r82, Or2z8, Or8b56,
Or11g24, Or5m10, Or5w20, Or8b41, Or52ad1, Or8b1b, Or5m12, Or1n1, Or4s2, Scarb1, Or8g35, Or4a66, Or5b108, Or11g7, Or6c211, Or5t9, Or10q12, Or2k2, Tas2r131, Or56b1, Or1e33, Or11g27, Lbp, Or52ae7, Or8k25,
Or51a39, Or2z9, Or5b99, Or6d13, Or2f1b, Or52e19, Or2b28, Or10h28, Or4f7, Or7g17, Or5an1c, Or8g23, Or9i1, Or2r3, Or52e19b, Or4p20, Or5p69, Or6z6, Or52s6, Or1j11, Or5ac22, Or5b94, Or6c88, Or4f15, Or51ag1,
Or5p54, Or8b12i, Or2y17, Or4p7, Or4k40, Or5ac23, Or51a43, Or12j4, Or8k38, Or2t44, Or8b8, Or6c7, Tas1r2, Tlr6, Or13p10, Or4c118, Or4a75, Rtp3, Sod2, Or7e169, Syt1, Or8s2, Or7a39, Or2f1, Or4f62,
Or5m11b, Or13p8, Or5p66, Vmn2r26, Or2h2, Or8g53, Or13c7d, Or10g1b, Or8s5, Or3a10, Or6c206, Or1ak2, Or10g9, Or4c126, Or1e32, Or5b101, Or8b12, Or8h8, Or51s1, Or2t26, Or8u8, Or5p1, Or5b119, Or10d5j, Or12d2,
Or4c101, Tas2r138, Or8g32, Or10ak13, Or4m1, Or5b106, Or5d46, Or10ag59, Or5h25, Or1n1b, Or8b46, Or2y1e, Clec7a, Or4a71, Or1i2, Tas2r121, Or2t46, Or56b35, Or2y12, Or8b38, Or5d36, Or52z14, Or2a7, Or10ad1, Or13c7b,
Or1n2, Or8b39, Or8b37, Or4c99, Or7g34, Or5b107, Or12j3, Or8g55, Or4f14b, Or2d4, Or4x11, Or12e1, Or51f2, Or8c10, Or1a1, Or2ak7, Or2ag2, Or5b96, Pip, Or4k47, Or5p50, Or8k32, Or4f52, Or5d47, Or7g20,
Or12e13, Or4c31, Or4g16, Or4k5, Or8b3, Gnat1, Or5ak20, Tas2r115, Or10ak11, Or52l1, Or4c11c, Or6c216, Tas2r124, Or10a48, Or52n2c, Nod2, Ly96, Or11h4, Or12k8, Or6z7, Or4d10b, Tas2r104, Tlr1, Or10ak14, Or4k2,
Or5t15, Or5b120, Or4d2, Tas2r116, Or6c69c, Or8c20, Tas1r3, Rtp1, Or10ag60, Or14j10, Or8h7, Or10h5, Or52r1b
